Gene set: Polyradiculoneuropathy
Species: Homo sapiens
Database: Harmonizome dataset DisGeNET Gene-Disease Associations
Link: https://www.disgenet.org/browser/0/1/0/C0032587
Set type: disease
Association: gene-disease associations curated from genetic association studies
Measurement: genetic association by data aggregation from genome-wide association and other genetic association studies

Genes (8):
PMP22, DPYSL5, LAMC2, B3GAT1, GATA2, CSF2, NFASC, MAG
